Disease: primary autosomal recessive microcephaly 5
Species: Drosophila melanogaster
Database: Alliance of Genome Resources disease annotations
Description: A primary autosomal recessive microcephaly that has material basis in homozygous or compound heterozygous mutation in the ASPM gene on chromosome 1q31.
Identifier: DOID:0070280
Synonyms: MCPH5
Parent terms: is a autosomal recessive primary microcephaly
Evidence codes: IEA electronic annotation

Associated genes (1):
- asp (abnormal spindle): implicated, CEC (asp<t25>) PMID:31722883; CEC (asp<t25>) PMID:37831641; CEC (asp<L1>) PMID:31722883; 6 more | implicated via orthology, IEA based on ASPM (Hsa)
